Organism: Homo sapiens
Source: Enrichr library PhenGenI Association 2021
Set type: genes mapped to variants associated with a trait
Resource: https://www.ncbi.nlm.nih.gov/gap/phegeni

Genes (61):
- AEBP2 (AE binding protein 2)
- APOB (apolipoprotein B)
- ATP10A (ATPase phospholipid transporting 10A (putative))
- ATP5MGP4 (ATP synthase membrane subunit g pseudogene 4)
- ATXN7L3B (ataxin 7 like 3B)
- CA8 (carbonic anhydrase 8 (inactive))
- CFAP144 (cilia and flagella associated protein 144)
- COL17A1 (collagen type XVII alpha 1 chain)
- DCLK2 (doublecortin like kinase 2)
- EBF1 (EBF transcription factor 1)
- ESRRG (estrogen related receptor gamma)
- FAM181A-AS1 (FAM181A antisense RNA 1)
- FARSBP1 (FARSB pseudogene 1)
- FAT1P1 (FAT atypical cadherin 1 pseudogene 1)
- FAT3 (FAT atypical cadherin 3)
- FGF1 (fibroblast growth factor 1)
- GAPDHP21 (glyceraldehyde 3 phosphate dehydrogenase pseudogene 21)
- GNG5P5 (G protein subunit gamma 5 pseudogene 5)
- GRIK2 (glutamate ionotropic receptor kainate type subunit 2)
- INHBA (inhibin subunit beta A)
- KCNC2 (potassium voltage-gated channel subfamily C member 2)
- KIAA2012 (KIAA2012)
- LDAH (lipid droplet associated hydrolase)
- LINC01205 (long independently transcribed non-coding RNA 1205)
- LINC02694 (long independently transcribed non-coding RNA 2694)
- LINC02915 (long independently transcribed non-coding RNA 2915)
- LMNTD1 (lamin tail domain containing 1)
- LOC284930
- MEF2C (myocyte enhancer factor 2C)
- MIR99AHG (mir-99a-let-7c cluster host gene)
- MTND5P30 (MT-ND5 pseudogene 30)
- MTRNR2L5 (MT-RNR2 like 5 (pseudogene))
- NAP1L4P3 (nucleosome assembly protein 1 like 4 pseudogene 3)
- NAV3 (neuron navigator 3)
- NBAT1 (neuroblastoma associated transcript 1)
- NR4A2 (nuclear receptor subfamily 4 group A member 2)
- NUDT15P1 (nudix hydrolase 15 pseudogene 1)
- PABPC1P11 (poly(A) binding protein cytoplasmic 1 pseudogene 11)
- PARVA (parvin alpha)
- PGBD3P1 (piggyBac transposable element derived 3 pseudogene 1)
- PHF11 (PHD finger protein 11)
- PLXNA2 (plexin A2)
- PRIMA1 (proline rich membrane anchor 1)
- PRL (prolactin)
- PUS7P1 (pseudouridylate synthase 7 pseudogene 1)
- R3HDM2P2 (R3H domain containing 2 pseudogene 2)
- RAF1 (Raf-1 proto-oncogene, serine/threonine kinase)
- RNA5SP279 (RNA, 5S ribosomal pseudogene 279)
- RPS11P1 (ribosomal protein S11 pseudogene 1)
- RPS26P13 (ribosomal protein S26 pseudogene 13)
- SATB2-AS1 (SATB2 antisense RNA 1)
- SEPHS1P6 (selenophosphate synthetase 1 pseudogene 6)
- SLC16A7 (solute carrier family 16 member 7)
- SLC2A1-DT (SLC2A1 divergent transcript)
- SMARCA2 (SWI/SNF related BAF chromatin remodeling complex subunit ATPase 2)
- ST3GAL1 (ST3 beta-galactoside alpha-2,3-sialyltransferase 1)
- SUGCT (succinyl-CoA:glutarate-CoA transferase)
- TRIM31-AS1 (TRIM31 antisense RNA 1)
- TRIM40 (tripartite motif containing 40)
- UBE3A (ubiquitin protein ligase E3A)
- WARS2P1 (tryptophanyl tRNA synthetase 2 pseudogene 1)

Gene list: Cardiomegaly
